# cyclic nucleotide biosynthetic process

Organism: Nakaseomyces glabratus CBS 138
Source: Gene Ontology annotations
Aspect: biological process
Evidence codes: IEA electronic annotation

The chemical reactions and pathways resulting in the formation of a cyclic nucleotide, a nucleotide in which the phosphate group is in diester linkage to two positions on the sugar residue.

Genes annotated directly (1):
- CAGL0D03168g: acts upstream of or within, IEA

Identifier: GO:0009190
Synonyms: cyclic nucleotide anabolism; cyclic nucleotide biosynthesis; cyclic nucleotide formation; cyclic nucleotide synthesis
Parent terms: is a nucleotide biosynthetic process; is a cyclic nucleotide metabolic process
Child terms with annotated genes: cAMP biosynthetic process (1)
